Relations of Homo sapiens SIK3 in MSigDB transcription factor motif sets, through Pathway Commons

SIK3 has its expression controlled by AR; CEBPA; CEBPB; ESRRA; ETV4; FOXO4; GABPA; GABPB2; GATA1; HNF1A; IRF1; IRF8; MEF2A; MSX1; SF1; SPI1; SREBF1; STAT1; STAT2.